Organism: Mus musculus
Source: Alliance of Genome Resources curated wild-type expression
Aspect: anatomical structure

Genes expressed here (130):
- Gdnf (glial cell line derived neurotrophic factor): (TS22, RNA in situ) PMID:26930384
- Tnnt2 (troponin T2, cardiac): (TS22, RNA in situ) PMID:26930384
- Frem2 (Fras1 related extracellular matrix protein 2): (TS22, RNA in situ) PMID:26930384
- Emilin3 (elastin microfibril interfacer 3): (TS22, RNA in situ) PMID:26930384
- Plcb4 (phospholipase C, beta 4): (TS22, RNA in situ) PMID:26930384
- Actg2 (actin, gamma 2, smooth muscle, enteric): (TS22, RNA in situ) PMID:26930384
- Kcnip1 (Kv channel-interacting protein 1): (TS22, RNA in situ) PMID:26930384
- Ubp1 (upstream binding protein 1): (TS22, RNA in situ) PMID:26930384
- Tgfb1i1 (transforming growth factor beta 1 induced transcript 1): (TS22, RNA in situ) PMID:26930384
- Sall2 (spalt like transcription factor 2): (TS22, RNA in situ) PMID:26930384
- Pygl (liver glycogen phosphorylase): (TS22, RNA in situ) PMID:26930384
- Prkg1 (protein kinase, cGMP-dependent, type I): (TS22, RNA in situ) PMID:26930384
- Fbxo32 (F-box protein 32): (TS22, RNA in situ) PMID:26930384
- Svil (supervillin): (TS22, RNA in situ) PMID:26930384
- Pcdh7 (protocadherin 7): (TS22, RNA in situ) PMID:26930384
- Gnaq (guanine nucleotide binding protein, alpha q polypeptide): (TS22, RNA in situ) PMID:26930384
- Itga5 (integrin alpha 5 (fibronectin receptor alpha)): (TS22, RNA in situ) PMID:26930384
- Adamts8 (ADAM metallopeptidase with thrombospondin type 1 motif 8): (TS22, RNA in situ) PMID:26930384
- Crmp1 (collapsin response mediator protein 1): (TS22, RNA in situ) PMID:26930384
- Gli3 (GLI-Kruppel family member GLI3): (TS22, RNA in situ) PMID:26930384
- Gem (GTP binding protein overexpressed in skeletal muscle): (TS22, RNA in situ) PMID:26930384
- Sorbs1 (sorbin and SH3 domain containing 1): (TS22, RNA in situ) PMID:26930384
- Lrig1 (leucine-rich repeats and immunoglobulin-like domains 1): (TS22, RNA in situ) PMID:26930384
- Smtn (smoothelin): (TS22, RNA in situ) PMID:26930384
- Hoxb4 (homeobox B4): (TS22, RNA in situ) PMID:26930384
- Fxyd2 (FXYD domain-containing ion transport regulator 2): (TS22, RNA in situ) PMID:26930384
- Tagln (transgelin): (TS22, RNA in situ) PMID:26930384
- Foxp2 (forkhead box P2): (TS22, RNA in situ) PMID:26930384
- Meis1 (Meis homeobox 1): (TS22, RNA in situ) PMID:26930384
- Hoxd3 (homeobox D3): (TS22, RNA in situ) PMID:26930384
- Casq1 (calsequestrin 1): (TS22, RNA in situ) PMID:26930384
- Enc1 (ectodermal-neural cortex 1): (TS22, RNA in situ) PMID:26930384
- Tmem47 (transmembrane protein 47): (TS22, RNA in situ) PMID:26930384
- Acot7 (acyl-CoA thioesterase 7): (TS22, RNA in situ) PMID:26930384
- Nexn (nexilin): (TS22, RNA in situ) PMID:26930384
- Grem1 (gremlin 1, DAN family BMP antagonist): (TS22, RNA in situ) PMID:26930384
- Des (desmin): (TS22, RNA in situ) PMID:26930384
- Atp1a2 (ATPase, Na+/K+ transporting, alpha 2 polypeptide): (TS22, RNA in situ) PMID:26930384
- Myom1 (myomesin 1): (TS22, RNA in situ) PMID:26930384
- Cacna1h (calcium channel, voltage-dependent, T type, alpha 1H subunit): (TS22, RNA in situ) PMID:26930384
- Rgma (repulsive guidance molecule family member A): (TS22, RNA in situ) PMID:26930384
- Adcy5 (adenylate cyclase 5): (TS22, RNA in situ) PMID:26930384
- Cuedc1 (CUE domain containing 1): (TS22, RNA in situ) PMID:26930384
- Ltbp1 (latent transforming growth factor beta binding protein 1): (TS22, RNA in situ) PMID:26930384
- Rarb (retinoic acid receptor, beta): (TS22, RNA in situ) PMID:26930384
- Tgfb3 (transforming growth factor, beta 3): (TS22, RNA in situ) PMID:26930384
- Pakap (paralemmin A kinase anchor protein): (TS22, RNA in situ) PMID:26930384
- Myl9 (myosin, light polypeptide 9, regulatory): (TS22, RNA in situ) PMID:26930384
- Mapk8ip1 (mitogen-activated protein kinase 8 interacting protein 1): (TS22, RNA in situ) PMID:26930384
- Myocd (myocardin): (TS22, RNA in situ) PMID:26930384
- Zfp423 (zinc finger protein 423): (TS22, RNA in situ) PMID:26930384
- Nf1 (neurofibromin 1): (TS22, RNA in situ) PMID:26930384
- Mapt (microtubule-associated protein tau): (TS22, RNA in situ) PMID:26930384
- Sox4 (SRY (sex determining region Y)-box 4): (TS22, RNA in situ) PMID:26930384
- Crispld2 (cysteine-rich secretory protein LCCL domain containing 2): (TS22, RNA in situ) PMID:26930384
- Hhip (Hedgehog-interacting protein): (TS22, RNA in situ) PMID:26930384
- Lmod1 (leiomodin 1 (smooth muscle)): (TS22, RNA in situ) PMID:26930384
- Cttnbp2 (cortactin binding protein 2): (TS22, RNA in situ) PMID:26930384
- Abi2 (abl interactor 2): (TS22, RNA in situ) PMID:26930384
- Fn1 (fibronectin 1): (TS22, RNA in situ) PMID:26930384
- Slc8a1 (solute carrier family 8 (sodium/calcium exchanger), member 1): (TS22, RNA in situ) PMID:26930384
- Zyx (zyxin): (TS22, RNA in situ) PMID:26930384
- Npnt (nephronectin): (TS22, RNA in situ) PMID:26930384
- Cbx6 (chromobox 6): (TS22, RNA in situ) PMID:26930384
- Grem2 (gremlin 2, DAN family BMP antagonist): (TS22, RNA in situ) PMID:26930384
- Akt3 (Akt serine/threonine kinase 3): (TS22, RNA in situ) PMID:26930384
- Cav1 (caveolin 1, caveolae protein): (TS22, RNA in situ) PMID:26930384
- Wwtr1 (WW domain containing transcription regulator 1): (TS22, RNA in situ) PMID:26930384
- Thbs4 (thrombospondin 4): (TS22, RNA in situ) PMID:26930384
- Cnp (2',3'-cyclic nucleotide 3' phosphodiesterase): (TS22, RNA in situ) PMID:26930384
- Igfbp2 (insulin-like growth factor binding protein 2): (TS22, RNA in situ) PMID:26930384
- P3h2 (prolyl 3-hydroxylase 2): (TS22, RNA in situ) PMID:26930384
- Boc (BOC cell adhesion associated, oncogene regulated): (TS22, RNA in situ) PMID:26930384
- Itih5 (inter-alpha-trypsin inhibitor, heavy chain 5): (TS22, RNA in situ) PMID:26930384
- Atp2b4 (ATPase, Ca++ transporting, plasma membrane 4): (TS22, RNA in situ) PMID:26930384
- Rspo3 (R-spondin 3): (TS22, RNA in situ) PMID:26930384
- Ptms (parathymosin): (TS22, RNA in situ) PMID:26930384
- Slc22a17 (solute carrier family 22 (organic cation transporter), member 17): (TS22, RNA in situ) PMID:26930384
- Chrm2 (cholinergic receptor, muscarinic 2, cardiac): (TS22, RNA in situ) PMID:26930384
- Hand1 (heart and neural crest derivatives expressed 1): (TS22, RNA in situ) PMID:26930384
- Rbp1 (retinol binding protein 1, cellular): (TS22, RNA in situ) PMID:26930384
- Flna (filamin, alpha): (TS22, RNA in situ) PMID:26930384
- Akap12 (A kinase anchor protein 12): (TS22, RNA in situ) PMID:26930384
- Gas1 (growth arrest specific 1): (TS22, RNA in situ) PMID:26930384
- Tshz1 (teashirt zinc finger family member 1): (TS22, RNA in situ) PMID:26930384
- Efs (embryonal Fyn-associated substrate): (TS22, RNA in situ) PMID:26930384
- Gpr20 (G protein-coupled receptor 20): (TS22, RNA in situ) PMID:26930384
- Pax4 (paired box 4): (TS22, RNA in situ) PMID:26930384
- Foxf2 (forkhead box F2): (TS22, RNA in situ) PMID:26930384
- Irag1 (inositol 1,4,5-triphosphate receptor associated 1): (TS22, RNA in situ) PMID:26930384
- Plau (plasminogen activator, urokinase): (TS22, RNA in situ) PMID:26930384
- Sox12 (SRY (sex determining region Y)-box 12): (TS22, RNA in situ) PMID:26930384
- Hoxb5 (homeobox B5): (TS22, RNA in situ) PMID:26930384
- Actc1 (actin, alpha, cardiac muscle 1): (TS22, RNA in situ) PMID:26930384
- Gab2 (growth factor receptor bound protein 2-associated protein 2): (TS22, RNA in situ) PMID:26930384
- Hoxa9 (homeobox A9): (TS22, RNA in situ) PMID:26930384
- Psd (pleckstrin and Sec7 domain containing): (TS22, RNA in situ) PMID:26930384
- Map1b (microtubule-associated protein 1B): (TS22, RNA in situ) PMID:26930384
- Dusp10 (dual specificity phosphatase 10): (TS22, RNA in situ) PMID:26930384
- Cckar (cholecystokinin A receptor): (TS22, RNA in situ) PMID:26930384
- Zbtb6 (zinc finger and BTB domain containing 6): (TS22, RNA in situ) PMID:26930384
- Nell2 (NEL-like 2): (TS22, RNA in situ) PMID:26930384
- Hoxa5 (homeobox A5): (TS22, RNA in situ) PMID:26930384
- Itga9 (integrin alpha 9): (TS22, RNA in situ) PMID:26930384
- Myadm (myeloid-associated differentiation marker): (TS22, RNA in situ) PMID:26930384
- Nrbp2 (nuclear receptor binding protein 2): (TS22, RNA in situ) PMID:26930384
- Ncam1 (neural cell adhesion molecule 1): (TS22, RNA in situ) PMID:26930384
- Cnn1 (calponin 1): (TS22, RNA in situ) PMID:26930384
- Adam19 (ADAM metallopeptidase domain 19): (TS22, RNA in situ) PMID:26930384
- Ddr2 (discoidin domain receptor family, member 2): (TS22, RNA in situ) PMID:26930384
- Jun (Jun proto-oncogene, AP-1 transcription factor subunit): (TS22, RNA in situ) PMID:26930384
- Akap6 (A kinase anchor protein 6): (TS22, RNA in situ) PMID:26930384
- Tspan9 (tetraspanin 9): (TS22, RNA in situ) PMID:26930384
- Ptn (pleiotrophin): (TS22, RNA in situ) PMID:26930384
- Nkd1 (naked cuticle 1): (TS22, RNA in situ) PMID:26930384
- Csrp1 (cysteine and glycine-rich protein 1): (TS22, RNA in situ) PMID:26930384
- Zic3 (zinc finger protein of the cerebellum 3): (TS22, RNA in situ) PMID:26930384
- Ccl2 (C-C motif chemokine ligand 2): (TS22, RNA in situ) PMID:26930384
- Acta2 (actin alpha 2, smooth muscle, aorta): (TS28, immunohistochemistry) PMID:37278766; (TS22, RNA in situ) PMID:26930384; 3 more
- Id4 (inhibitor of DNA binding 4): (TS22, RNA in situ) PMID:26930384
- Gli1 (GLI-Kruppel family member GLI1): (TS22, RNA in situ) PMID:26930384
- Mef2c (myocyte enhancer factor 2C): (TS22, RNA in situ) PMID:26930384
- Tulp4 (TUB like protein 4): (TS22, RNA in situ) PMID:26930384
- Cald1 (caldesmon 1): (TS22, RNA in situ) PMID:26930384
- Fzd3 (frizzled class receptor 3): (TS22, RNA in situ) PMID:26930384
- Ncald (neurocalcin delta): (TS22, RNA in situ) PMID:26930384
- Fnbp1 (formin binding protein 1): (TS22, RNA in situ) PMID:26930384
- Tgfb2 (transforming growth factor, beta 2): (TS22, RNA in situ) PMID:26930384
- Smoc2 (SPARC related modular calcium binding 2): (TS22, RNA in situ) PMID:26930384
- Thbs2 (thrombospondin 2): (TS22, RNA in situ) PMID:26930384

Further genes annotated to more specific terms (3):
Carmn, Kit, Uchl1

Structure: intestine smooth muscle circular layer
Identifier: EMAPA:38067
Parent terms: part of intestine smooth muscle
Child terms with annotated genes: large intestine smooth muscle circular layer (2); small intestine smooth muscle circular layer (3)
